Bone marrow_CT2_myelocyte
Homo sapiens, Harmonizome dataset HuBMAP ASCT+B Annotations

Link: http://purl.obolibrary.org/obo/CL_0002193
Set type: cell type
Association: gene-cell type associations from curated genetic association studies
Measurement: association by various assays and literature curation

Genes (9):
- ANPEP (alanyl aminopeptidase, membrane)
- CAMP (cathelicidin antimicrobial peptide)
- CD24 (CD24 molecule)
- CEACAM8 (CEA cell adhesion molecule 8)
- FUT4 (fucosyltransferase 4)
- LCN2 (lipocalin 2)
- LTF (lactotransferrin)
- SPN (sialophorin)
- STOM (stomatin)
